sick sinus syndrome
Homo sapiens, Alliance of Genome Resources disease annotations

A condition caused by dysfunctions related to the SINOATRIAL NODE including impulse generation (CARDIAC SINUS ARREST) and impulse conduction (SINOATRIAL EXIT BLOCK). It is characterized by persistent BRADYCARDIA, chronic ATRIAL FIBRILLATION, and failure to resume sinus rhythm following CARDIOVERSION. This syndrome can be congenital or acquired, particularly after surgical correction for heart defects.

Identifier: DOID:13884
Synonyms: Sick Sinus Node Syndrome; Sinus Node Disease; Sinus Node Diseases; sinus node dysfunction; sinus node infection
Parent terms: is a sinoatrial node disease; is a syndrome; is a Sinus Arrhythmia; is a Heart Block
Evidence codes: IAGP association of genotype and phenotype; IEA electronic annotation

Associated genes (8):
- ANK2 (ankyrin 2): implicated, IAGP PMID:15178757
- AGT (angiotensinogen): implicated, IAGP PMID:22242192
- HCN4 (hyperpolarization activated cyclic nucleotide gated potassium channel 4): implicated, IAGP | implicated via orthology, IEA based on hcn4 (Dre)
- SCN5A (sodium voltage-gated channel alpha subunit 5): implicated via orthology, IEA based on Scn5a (Mmu) | implicated, IAGP
- HCN1 (hyperpolarization activated cyclic nucleotide gated potassium channel 1): implicated via orthology, IEA based on Hcn1 (Mmu)
- MYH6 (myosin heavy chain 6): implicated, IAGP
- GNB2 (G protein subunit beta 2): implicated, IAGP
- CACNA1D (calcium voltage-gated channel subunit alpha1 D): implicated via orthology, IEA based on Cacna1d (Mmu)
